hypogonadotropic hypogonadism 3 with or without anosmia
Homo sapiens, Rat Genome Database disease ontology annotations

A hypogonadotropic hypogonadism that has material basis in heterozygous mutation in the PROKR2 gene on chromosome 20p12, sometimes in association with mutation in another gene.

Identifier: DOID:0090092
Synonyms: HH3; PROKR2-RELATED CONDITION; PROKR2-RELATED DISORDERS
Parent terms: is a autosomal dominant disease; is a Kallmann syndrome
Evidence codes: IAGP association of genotype and phenotype

Genes annotated directly (1):
- PROKR2 (prokineticin receptor 2): IAGP from ClinVar; IAGP from OMIM; IAGP from ClinVar PMID:11259612; 9 more
